Methylorubrum extorquens PA1: curated Gene Ontology annotations
Source: UniProt-GOA
Evidence codes: ISS sequence or structural similarity

glycerol metabolic process (biological process, GO:0006071)
- glpK (Glycerol kinase): involved in, ISS

glycerol kinase activity (molecular function, GO:0004370)
- glpK: enables, ISS
